# ZNF846 (zinc finger protein 846)

Organism: Homo sapiens
Source: ChEA3 tissue library, liver
Content: genes co-expressed with the factor in samples of this tissue

Co-expressed genes (300):
ZNF226, ATG10, ZNF69, HDAC8, DYNC2LI1, ZNF396, PIGF, TBC1D7, ZNF383, COX7A2, ZNF567, TPRKB, ZNF200, WASHC3, PRKN, ZNF283, TMEM18, NAE1, ZNF2, MTIF3, ZNF669, UQCR10, SRD5A3, ZNF101, ZNF430,
NDUFV2, CBY1, CHURC1-FNTB, ZNF426, SPAG7, RP11-286N22.8, ZNF766, BOLA3, MAPKAPK5, VBP1, TMEM258, TSLIG1, RPS3AP47, SWSAP1, ZNF250, SPA17, IQCC, RAMAC, RP11-762I7.5, FRG1HP, RAP1GDS1, FAM204A, DUS2, ZNF143, CETN3,
IQCK, PRELID2, C17orf75, DNAAF10, NKAP, HUS1, FBXO16, DPCD, APIP, NME6, HEMK2, SETD4, ELP4, RPL3P8, TRMT61B, TMEM59, ZNF382, NOP10, PDE6B, RPL23AP74, THUMPD2, NME7, BECN1, IFT38, DUSP11,
C2orf15, MISO1, RBM34, THYN1, POP5, ING4, SAAL1, PSMD9, CAMLG, COPS4, MRPL47, PSMD6, CSTPP1, FSAF1, RAD51C, SFT2D1, NHEJ1, BLOC1S2, NBDY, KRT10, AC012454.4, DUSP18, TMEM219, RPS6P25, DPY30,
CASP6, MED31, MED11, RP11-572P18.1, XRCC4, CTD-2369P2.10, ZNG1B, RP11-345J4.5, AMZ2P1, JKAMP, TM2D1, DGUOK, ZIM3, SMAGP, COP1, ZNF738, RPL23AP58, GAPDHP72, LIPT2, MCTS1, ZNF439, MRPL39, ICA1, UBE2E3, AKIP1,
CFAP251, COG2, TRAPPC2L, COMMD8, TMSB4XP4, KIAA2012, MED7, DHRS7B, ZNF461, NSMCE4A, HIKESHI, CRYZL1, EIF4E, PIGBOS1, VAMP8, MTF2, ZNF487, DLEU1, UFSP2, ZNF793, ARPC4-TTLL3, COX16, ZNF347, ORC3, MPHOSPH6,
TERF2, HSBP1, CD58, MED18, TSPAN10, CFAP74, RP11-365F18.3, RIOK2, SFR1, ZNF627, UBE2F, CTD-2192J16.20, P2RX5-TAX1BP3, RABAC1, RP11-49K24.6, C12orf43, TSEN2, DGKB, GLRX3, ACTBP2, TRNAU1AP, C9orf85, RP11-288E14.2, KRT18P12, STYXL1,
UMAD1, SDCCAG8, ZNF221, HYKK, RNF7, POLB, ZNF410, ZNF717, ACTG1P11, ACTG1P2, MGC2752, RTCA, NDUFS4, METTL5, COMMD10, NMNAT1, MYCBP, GABARAPL2, RPS27L, ODCP, RP11-157E21.2, GLOD5, RP11-651H2.1, MAP1LC3B2, ZNF791,
SKIC8, SRI, ZNF140, TMEM35B, SMIM26, GAPDHP64, ZHX1-C8orf76, FDXACB1, RP11-419L9.1, SPAG16, OR5AL1, GTF3C6, DYNLT1, ZSCAN5A, STN1, MRPS18C, CHURC1, DUSP28, SIRAL1, WDR25, AC110926.4, DYNLT2B, NANOG, SKP1, CFAP36,
TERB1, SRP14, SETD9, OR4A4P, B3GALT1, DRAXIN, POLR2G, COX19, FLACC1, AIMP1, PTS, TMEM17, TATDN3, MYT1L, ALG11, C1orf174, ZFYVE21, ZNF506, VTA1, RSPH1, GLUD1P9, UBBP4, MTCYBP31, MAP1LC3C, NIF3L1,
MTND4P3, NUDT6, TUBB2BP1, DCTN2, E2F5, CCDC167, ACTG1P1, ZNF583, ZNF708, RP3-507I15.1, DISP2, CSNK1A1P1, OR8J3, DEFB104A, MPV17, RP11-111A24.2, CHRNB1, OR8L1P, RP11-693I21.1, AC005626.3, MED28P4, AC073551.1, PRR4, RP11-414H17.2, EIF2B2,
RBIS, ACTG1P9, TXNDC17, RP6-14C6.3, LA16C-3G11.7, RP11-272G22.1, OSBPL9P5, AC091069.1, LRRD1, OR10G5P, ZFP30, VDAC3, RP11-589F4.2, MITD1, RP11-323C15.1, EFCAB11, RP11-681N23.1, FTLP18, SNURF, MYL6B, SLC2A4, MTCO2P24, MRPL42, ZNF543, NDUFC1
